Flexion contracture of toe
Homo sapiens, Human Phenotype Ontology gene annotations

One or more bent (flexed) toe joints that cannot be straightened actively or passively.

Identifier: HP:0005830
Synonyms: Contractures involving the toes; Contractures of the toes; Toe contractures
Parent terms: is a Foot joint contracture; is a Flexion contracture of digit; is a Toe joint contracture
Child terms with annotated genes: Camptodactyly of toe (17); Flexion contracture of the 2nd toe (2); Flexion contracture of 3rd toe (1); Flexion contracture of the 4th toe (2)

Genes with this phenotype in their diseases (17):
- PSMB8 (proteasome 20S subunit beta 8): proteasome-associated autoinflammatory syndrome 1 (OMIM:256040)
- CTDP1 (CTD phosphatase 1): Congenital cataracts-facial dysmorphism-neuropathy syndrome (ORPHA:48431, very frequent)
- TGFB3 (transforming growth factor beta 3): Rienhoff syndrome (OMIM:615582, 1/1)
- SLC29A3 (solute carrier family 29 member 3): H syndrome (OMIM:602782, 4/4)
- HSPG2 (heparan sulfate proteoglycan 2): Schwartz-Jampel syndrome type 1 (OMIM:255800); Schwartz-Jampel syndrome (ORPHA:800, frequent)
- AMER1 (APC membrane recruitment protein 1): osteopathia striata with cranial sclerosis (OMIM:300373)
- MYH3 (myosin heavy chain 3): Freeman-Sheldon syndrome (OMIM:193700)
- ERCC1 (ERCC excision repair 1, endonuclease non-catalytic subunit): cerebrooculofacioskeletal syndrome 4 (OMIM:610758)
- LIFR (LIF receptor subunit alpha): Stüve-Wiedemann syndrome 1 (OMIM:601559)
- PIGN (phosphatidylinositol glycan anchor biosynthesis class N): Multiple congenital anomalies-hypotonia-seizures syndrome (ORPHA:280633, occasional)
- EIF5A (eukaryotic translation initiation factor 5A): Faundes-Banka syndrome (OMIM:619376, 1/7)
- NT5C2 (5'-nucleotidase, cytosolic II): Autosomal recessive spastic paraplegia type 45 (ORPHA:320396, very frequent)
- FBN1 (fibrillin 1): Weill-Marchesani syndrome 2, dominant (OMIM:608328, 1/1)
- CTSC (cathepsin C): Haim-Munk syndrome (ORPHA:2342, occasional)
- NOD2 (nucleotide binding oligomerization domain containing 2): Blau syndrome (OMIM:186580)
- ERLIN2 (ER lipid raft associated 2): Autosomal spastic paraplegia type 18 (ORPHA:209951, occasional)
- TBC1D2B (TBC1 domain family member 2B): neurodevelopmental disorder with seizures and gingival overgrowth (OMIM:619323, 2/4)

Further genes annotated to more specific terms (17):
- BCOR (BCL6 corepressor)
- CHRNG (cholinergic receptor nicotinic gamma subunit)
- DSP (desmoplakin)
- FBN2 (fibrillin 2)
- FGFR3 (fibroblast growth factor receptor 3)
- FHL1 (four and a half LIM domains 1)
- FLNA (filamin A)
- GLI3 (GLI family zinc finger 3)
- IPO8 (importin 8)
- JUP (junction plakoglobin)
- MMP2 (matrix metallopeptidase 2)
- MYL11 (myosin light chain 11)
- PHF6 (PHD finger protein 6)
- PIEZO2 (piezo type mechanosensitive ion channel component 2)
- PPP2R5D (protein phosphatase 2 regulatory subunit B'delta)
- PRG4 (proteoglycan 4)
- SCARF2 (scavenger receptor class F member 2)
